Disease: Brooke-Spiegler syndrome
Species: Homo sapiens
Database: Alliance of Genome Resources disease annotations
Description: A skin disease that is characterized by the development of several types of tumors from the skin, has material basis in heterozygous mutation in the CYLD gene on chromosome 16q12.
Identifier: DOID:0050693
Synonyms: Ancell-Spiegler cylindromas; BRSS; BSS; CYLD cutaneous syndrome; dermal eccrine cylindroma; familial cylindromatosis
Parent terms: is a autosomal dominant disease; is a Skin Neoplasms; is a Hereditary Neoplastic Syndromes
Evidence codes: IAGP association of genotype and phenotype

Associated genes (1):
- CYLD (CYLD lysine 63 deubiquitinase): implicated, IAGP
